GO term: folic acid receptor activity
Species: Rattus norvegicus
Database: Gene Ontology annotations
Description: Combining selectively with extracellular folic acid and delivering it into the cell via endocytosis.
Identifier: GO:0061714
Synonyms: folate receptor activity
Parent terms: is a cargo receptor activity
Aspect: molecular function
Evidence codes: IBA biological aspect of ancestor; IEA electronic annotation; ISO sequence orthology

Genes annotated directly (2):
- Folr1 (folate receptor alpha): enables, IBA; IEA; ISO
- Folr2 (folate receptor beta): enables, IBA; IEA; ISO
